translational termination
Canis lupus familiaris, Gene Ontology annotations

The process resulting in the release of a polypeptide chain from the ribosome, usually in response to a termination codon (UAA, UAG, or UGA in the universal genetic code).

Identifier: GO:0006415
Synonyms: translation termination; translational complex disassembly
Parent terms: is a protein-containing complex disassembly; part of translation
Child terms with annotated genes: cytoplasmic translational termination (1); mitochondrial translational termination (4)
Aspect: biological process
Evidence codes: IBA biological aspect of ancestor; IEA electronic annotation

Genes annotated directly (3):
- GSPT2 (G1 to S phase transition 2): involved in, IBA; IEA
- HEMK1 (HemK methyltransferase family member 1): involved in, IBA
- GSPT1 (G1 to S phase transition 1): involved in, IBA; IEA

Genes annotated directly: involved in, IEA (5):
- MRPL58 (mitochondrial ribosomal protein L58)
- MTRF1L (mitochondrial translation release factor 1 like)
- MTRF1 (mitochondrial translation release factor 1)
- MTRFR (mitochondrial translation release factor in rescue)
- ETF1 (eukaryotic translation termination factor 1)

Further genes annotated to more specific terms (1):
A0A8I3NNB4
